ZNF578 (zinc finger protein 578)
Homo sapiens, ChEA3 tissue library, pancreas

Content: genes co-expressed with the factor in samples of this tissue

Co-expressed genes (300):
ERBB4, DCUN1D3, WIF1, MARVELD2, ZNF284, RP11-451G4.2, RPL23AP19, RPS2P45, RPL6P21, RP11-494M8.1, CIBAR1P1, CCNDBP1, CD3G, ALG14, GRM3, HMGB3P5, OR7E148P, NIFKP4, SYCP3, FAM110D, TPT1P12, OPRK1, EFR3B, ZNF66, RP5-994D16.11,
AC025263.3, RP11-532L16.1, GCM1, INTS6, RNASEH2B, LMO3, AC008686.1, RP11-503N18.5, RP11-93O17.2, CDKL1, MS4A10, CRB1, HTATSF1P1, RP11-531F16.3, TMEM239, CDC42SE1, AC017078.1, SLC25A48, OTUD4P1, AICDA, RP11-350G24.2, RPL22P18, EMX2, SLC35G3, KLLN,
RHD, RP11-638L3.4, SCUBE1, BRD7P1, BCDIN3D, RPS3AP46, RP11-159K7.1, GBP1P1, RP5-928E24.4, MTHFD2P1, VN1R8P, GPR85, AC091493.1, LARP1BP1, CELF5, SULT1A1, RP11-480O10.2, CDY7P, RPL7AP69, CTD-2062F14.2, SEC63P2, PRAMEF17, RP11-329N22.2, RP11-266E8.2, PPM1N,
ARIH1, RP5-964H19.2, STAR, PPP1R12BP1, HMGN1P14, UBE2HP1, AC004386.4, OR2H2, RP11-420K14.1, CTD-2299E8.1, RP3-455H14.1, OR8B5P, TBR1, MARK2P8, OR7E55P, GNAQP1, RPGRIP1, RP11-534I8.1, MTATP8P2, AK6P2, PDGFA, RP6-159A1.2, CTD-3233P19.8, RP11-66N5.2, CTAGE12P,
RP11-1217F2.22, RP13-383K5.4, ZNF736P11Y, RP11-307L3.2, PSMC1P3, RP11-382J24.2, KB-1980E6.2, RP11-104C4.6, FARSBP1, RPS5P7, DNAJB5P1, RP11-43P5.1, MYOG, KRTAP5-4, NDUFB4P2, FGF8, ZNF72BP, RP11-354K4.1, AC090453.1, RPS6P21, RP11-113I24.1, VEZF1P1, CYCSP35, OR7E21P, RP11-703I16.3,
RP11-383G6.4, ABC7-42418200C9.1, MTND1P14, UBE2NL, ZNF93, IMPDH1P6, RP11-474L11.5, SDAD1P2, RP11-548N1.1, UBTFL9, MTND2P40, MSX1, OR7E35P, PGBD4, CNR2, DASS-23B5.1, SDHCP4, TTC39C, TSPY5P, RP11-472B18.1, PPIL6, AC010733.5, RPS3AP5, MTND4P13, LYPD4,
MYADML, GAN, GDPGP1, ERHP1, ADRB1, BAG4, RP11-628J14.1, ZNF688, UBTFL11, EIF2S2P5, CMB9-14B22.1, SHLD2P2, ENO4, RPS20P35, RPL7P36, RP11-364M6.1, FAM76A, MTND5P21, ZNF92P2, RP4-775C13.1, CNDP1, RP1-292B18.1, PPP1R2B, IFNL3P1, MIR9-1HG,
PCNX2, RP11-309P22.1, FUCA1P1, RP3-341D10.1, SALL3, CTD-2538A21.1, RP11-883G10.1, RP11-342F17.2, SHCBP1L, USF1, TPT1P11, RP11-21G15.1, MYO3B, RP11-473P24.2, HNRNPA1P47, MDGA2, SLC13A1, RP11-347H15.2, AC073264.10, NPM1P14, ZNF285, DDX6P2, TEX56P, ZNF723, RP1-34L19.1,
AC004938.5, TUBB4BP7, SRGAP2B, CT55, EYA1, SVIL2P, GTF2IRD2P1, KXD1, KIAA1210, AC073055.2, CACNG2, NT5C3AP1, WNT3, RAD51AP1P1, AKAP17BP, RP11-163G10.2, YWHAQP7, SCRG1, SERBP1P1, PPIAL4G, NPM1P11, LGI1, TNIP3, CSF2RA, RP4-673D20.6,
RHOXF2B, RP4-791C19.1, CCNL2P1, CD47, LILRA5, AC083899.1, RP11-112N23.1, RP11-792A8.3, HNRNPA1P28, HS3ST3B1, FGF18, SERAC1, NAP1L1P2, ZNF492, GSTA9P, MS4A2, DLX6, ZNF254, USP44, MKRN9P, TMPRSS11B, SPMIP2, RP11-608O8.2, KLHL34, RP11-362F19.2,
ZNF849P, CSRP3, OFD1P17, RP11-349N19.2, IL5RA, RP11-466F5.9, YWHAZP3, RP11-129B9.1, ZNF733P, GPATCH2, RP11-119F7.3, H2BC26, ZNF519P3, SENP2, CFAP53, ST13P3, RPL4P1, TPM4P1, RP11-462L8.2, RP11-256K7.1, KIAA0825, TUBBP2, PSG2, HNRNPA1P23, GPLD1,
SLC26A4, ATP8A2P2, ZNF876P, SDC3, SLC30A7, RP11-114M5.1, RP11-179A10.2, RP11-613H2.2, AC015688.3, CCT8P1, SPATA6, RPL7AP64, CTD-2561J22.2, PMS2P5, IBA57, SLC60A2P1, ERVFRD-1, RPL7AP31, RPL23AP48, BROX, RP11-359H18.2, BNIP3P8, ZNF680P1, PGK1P2, ANKRD45
